# cellular response to paraquat

Organism: Caenorhabditis elegans
Source: Gene Ontology annotations
Aspect: biological process
Evidence codes: IMP mutant phenotype

Any process that results in a change in state or activity of a cell (in terms of movement, secretion, enzyme production, gene expression, etc.) as a result of a paraquat stimulus.

Genes annotated directly (2):
- glit-1 (Neuroligin-like protein glit-1): involved in, IMP PMID:29346364
- tsp-17 (Tetraspanin-17): involved in, IMP PMID:29346364

Identifier: GO:0072756
Parent terms: is a cellular response to chemical stimulus; is a response to paraquat
